Phenotype: increased kindling response
Species: Mus musculus
Database: Mouse Genome Informatics, Mammalian Phenotype annotations of single-gene genotypes
Description: increased epileptogenic changes, normally induced by daily sub threshold electrical brain stimulation
Identifier: MP:0020424
Synonyms: enhanced kindling behavior; enhanced kindling response; increased kindling behavior
Parent terms: is a abnormal kindling response

Genes whose perturbation gives this phenotype (4):
- Slc32a1 (solute carrier family 32 (GABA vesicular transporter), member 1): Slc32a1<tm2(cre)Lowl>/Slc32a1<tm2(cre)Lowl> PMID:32954490
- Tmem151b (transmembrane protein 151B): Tmem151b<tm1b(KOMP)Wtsi>/Tmem151b<tm1b(KOMP)Wtsi>; Tmem151b<nmf389>/Tmem151b<nmf389>
- Atp1a3 (ATPase, Na+/K+ transporting, alpha 3 polypeptide): Atp1a3<tm1Ute>/Atp1a3<+> PMID:25523819; Atp1a3<tm1Mika>/Atp1a3<+> PMID:30071271
- Gnao1 (guanine nucleotide binding protein, alpha O): Gnao1<em1Rneu>/Gnao1<+> PMID:30682176
